phosphoribosylformylglycinamidine cyclo-ligase activity
Drosophila melanogaster, Gene Ontology annotations

Catalysis of the reaction: 2-(formamido)-N(1)-(5-phospho-D-ribosyl)acetamidine + ATP = 5-amino-1-(5-phospho-D-ribosyl)imidazole + ADP + 2 H+ + phosphate.

Identifier: GO:0004641
Parent terms: is a cyclo-ligase activity
Aspect: molecular function
Evidence codes: IBA biological aspect of ancestor; IDA direct assay; IEA electronic annotation; IMP mutant phenotype

Genes annotated directly (1):
- Gart (GART trifunctional enzyme): enables, IDA PMID:3080748; IMP PMID:3086869; IEA; IBA
